Relations of Homo sapiens IGLV3-21 in curated interaction databases, through Pathway Commons

IGLV3-21 interacts with CFTR (IntAct) [PMID 29924966]; WTAP (IntAct) [PMID 29507755].